Organism: Homo sapiens
Source: Harmonizome dataset DISEASES Text-mining Gene-Disease Association Evidence Scores
Set type: disease
Association: gene-disease associations from automated text-mining of biomedical literature
Measurement: association by text-mining

Genes (7):
- DNASE1L1 (deoxyribonuclease 1 like 1)
- RHO (rhodopsin)
- QDPR (quinoid dihydropteridine reductase)
- RBP4 (retinol binding protein 4)
- APOLD1 (apolipoprotein L domain containing 1)
- TTR (transthyretin)
- TF (transferrin)

Gene set: keratomalacia
